Organism: Danio rerio
Source: Alliance of Genome Resources curated wild-type expression
Aspect: zebrafish anatomy

Genes expressed here (6):
- mir133b (microRNA 133b): (Adult, RNA in situ) PMID:21447094
- mpz (myelin protein zero): (Adult, immunohistochemistry) PMID:21452240
- oprd1b (opioid receptor, delta 1b): (Adult, RNA in situ) PMID:17170080
- oprk1 (opioid receptor, kappa 1): (Adult, RNA in situ) PMID:16842913
- pcdh17 (protocadherin 17): (Adult, RNA in situ) PMID:25612302
- pcdh19 (protocadherin 19): (Adult, RNA in situ) PMID:25612302

Structure: ventral horn spinal cord
Identifier: ZFA:0000702
Synonyms: ventral horns spinal cord
Parent terms: is a anatomical entity; is a multi-tissue structure; part of spinal cord
